fetal akinesia deformation sequence 4
Homo sapiens, GenCC gene-disease validity submissions

Identifier: MONDO:0100104

Genes (1):
- NUP88 (nucleoporin 88): strong (autosomal recessive, Labcorp Genetics (formerly Invitae)) PMID:30543681; strong (autosomal recessive, PanelApp Australia) PMID:30543681
